# nerve of pelvic urethra

Organism: Mus musculus
Source: Alliance of Genome Resources curated wild-type expression
Aspect: anatomical structure

Genes expressed here (1):
- Kdm1a (lysine (K)-specific demethylase 1A): (TS22, RNA in situ)

Identifier: EMAPA:31523
Parent terms: is a nerve of urinary system; part of pelvic urethra; part of nerve of urethra
